# bcd (bicoid)

Organism: Drosophila melanogaster
Source: TransmiR v3, ChIP-seq

Level 1: binding at a predicted promoter (98):
dme-mir-11 dme-mir-1010 dme-mir-4977 dme-mir-9377 dme-mir-9388 dme-mir-2535b dme-mir-263a dme-mir-306 dme-mir-13b-1 dme-mir-3643 dme-mir-4944 dme-mir-966 dme-mir-4968 dme-mir-4946 dme-mir-3644 dme-mir-4951 dme-mir-33 dme-mir-276a dme-mir-2b-2 dme-mir-967 dme-mir-2281 dme-mir-10 dme-mir-13a dme-mir-9a dme-mir-79
dme-mir-92b dme-mir-6-3 dme-mir-10404 dme-mir-7 dme-mir-283 dme-mir-1012 dme-mir-1000 dme-mir-2b-1 dme-mir-6-2 dme-mir-4974 dme-mir-997 dme-mir-124 dme-mir-993 dme-mir-9374 dme-mir-2c dme-mir-304 dme-mir-4 dme-mir-4956 dme-mir-9c dme-mir-4984 dme-mir-2493 dme-mir-4981 dme-mir-5 dme-mir-9370 dme-mir-998
dme-mir-125 dme-mir-4972 dme-mir-315 dme-mir-2a-1 dme-mir-4971 dme-mir-2283 dme-mir-2491 dme-mir-193 dme-let-7 dme-mir-989 dme-mir-1005 dme-mir-965 dme-mir-281-1 dme-mir-4962 dme-mir-iab-4 dme-mir-9380 dme-mir-4947 dme-mir-980 dme-mir-1007 dme-mir-4964 dme-mir-3 dme-mir-9b dme-mir-4942 dme-mir-3645 dme-mir-4957
dme-mir-12 dme-mir-9372 dme-mir-8 dme-mir-987 dme-mir-309 dme-mir-3641 dme-mir-4943 dme-mir-9371 dme-mir-4978 dme-mir-6-1 dme-mir-2a-2 dme-mir-4960 dme-mir-287 dme-mir-4987 dme-mir-iab-8 dme-mir-286 dme-mir-281-2 dme-mir-307b dme-mir-1013 dme-mir-4949 dme-mir-988 dme-mir-92a dme-mir-100
